# riboflavin BOSS

Organism: Homo sapiens
Source: Enrichr library DSigDB
Set type: genes related to a drug: targets, kinase assay hits, perturbation signatures and literature links
Resource: http://tanlab.ucdenver.edu/DSigDB/DSigDBv1.0/

Genes (41):
- AHR (aryl hydrocarbon receptor)
- ATP8A2 (ATPase phospholipid transporting 8A2)
- BRCA1 (BRCA1 DNA repair associated)
- CBX8 (chromobox 8)
- CSN2 (casein beta)
- DECR1 (2,4-dienoyl-CoA reductase 1)
- ETFB (electron transfer flavoprotein subunit beta)
- F8 (coagulation factor VIII)
- FOXC2 (forkhead box C2)
- GHR (growth hormone receptor)
- GNA15 (G protein subunit alpha 15)
- GNAI1 (G protein subunit alpha i1)
- HBB (hemoglobin subunit beta)
- HSD17B10 (hydroxysteroid 17-beta dehydrogenase 10)
- IL6 (interleukin 6)
- LDHA (lactate dehydrogenase A)
- MMEL1 (membrane metalloendopeptidase like 1)
- MPO (myeloperoxidase)
- MTG1 (mitochondrial ribosome associated GTPase 1)
- MTHFR (methylenetetrahydrofolate reductase)
- MTR (5-methyltetrahydrofolate-homocysteine methyltransferase)
- NDUFA5 (NADH:ubiquinone oxidoreductase subunit A5)
- PDC (phosducin)
- PRMT1 (protein arginine methyltransferase 1)
- REXO1L1P (REXO1 like 1, pseudogene)
- RFK (riboflavin kinase)
- RGS12 (regulator of G protein signaling 12)
- RNASE1 (ribonuclease A family member 1, pancreatic)
- SLC52A1 (solute carrier family 52 member 1)
- SLC52A2 (solute carrier family 52 member 2)
- SLC52A3 (solute carrier family 52 member 3)
- SLC7A1 (solute carrier family 7 member 1)
- SOD1 (superoxide dismutase 1)
- TAAR1 (trace amine associated receptor 1)
- TAS2R62P (taste 2 receptor member 62, pseudogene)
- TNF (tumor necrosis factor)
- TNFAIP1 (TNF alpha induced protein 1)
- TRA (T cell receptor alpha locus)
- TRAPPC9 (trafficking protein particle complex subunit 9)
- TYR (tyrosinase)
- XDH (xanthine dehydrogenase)
